autosomal recessive spinocerebellar ataxia 17
Xenopus laevis, Alliance of Genome Resources disease annotations

An autosomal recessive cerebellar ataxia that has material basis in homozygous mutation in the CWF19L1 gene on chromosome 10q24.

Identifier: DOID:0080064
Synonyms: CWF19L1-RELATED CONDITION; SCAR17
Parent terms: is a autosomal recessive cerebellar ataxia
Evidence codes: IEA electronic annotation

Associated genes (1):
- cwf19l1.L (CWF19 like cell cycle control factor 1 L homeolog): implicated via orthology, IEA based on CWF19L1 (Hsa)
